Organism: Caenorhabditis elegans
Source: WormBase anatomy annotations

Genes expressed here (3):
- hcp-3 (Histone H3-like centromeric protein hcp-3): uncertain, WBPaper00005281
- elt-6 (Transcription factor elt-6): WBPaper00004833
- egl-18 (Putative transcription factor egl-18): WBPaper00004833

Genes expressed here: enriched, WBPaper00061340 (298):
aat-3, agr-1, AH9.3, amx-1, arcp-1, arl-13, arl-3, asp-4, ast-1, atgp-1, bam-2, bbs-1, bbs-2, bbs-4, bbs-5, bbs-8, bbs-9, C02B10.3, C03A7.2, C04A11.2, C05C12.1, C10A4.3, C13F10.6, C17C3.5, C23F12.4,
C24H12.2, C27A2.8, C33A12.3, C33A12.4, C37H5.13, C43D7.8, C43H6.6, C44B11.6, C46F11.6, C48D1.1, C54E10.6, cank-26, cav-1, ccb-2, ccep-135, ccep-290, cdh-12, cdh-3, cdk-1, cec-1, cec-8, ceh-48, cest-19, cfap-20, che-10,
che-11, che-13, che-2, clc-6, cle-1, cnt-2, crb-1, cya-1, cyb-1, D1081.6, daf-10, daf-19, daf-42, dgk-1, dhhc-11, dnj-25, dop-2, dro-1, drp-1, dyf-1, dyf-11, dyf-13, dyf-17, dyf-2, dyf-3,
dyf-5, dyf-7, dyla-1, dylt-2, dzpr-1, E01G4.5, E01G6.2, egl-1, egl-43, egl-46, F01E11.3, F08C6.5, F08G2.4, F10A3.17, F11G11.4, F18G5.6, F19B10.13, F22E5.20, F26F12.3, F35D2.3, F36F2.8, F38B7.3, F41D9.2, F47B10.9, F48E3.6,
F48E3.9, F53G12.4, F57A8.1, F57H12.5, F58A6.2, F58D2.2, F58D2.4, F58D2.5, F59B10.2, famh-161, fbxa-81, fbxb-100, fbxb-42, fbxb-43, fbxb-44, fbxb-45, fbxb-69, fbxb-70, fbxb-77, fkh-8, flwr-1, fmi-1, frm-2, fsn-1, gcy-33,
gnrr-6, grd-1, grl-25, gsp-4, gtl-1, ham-1, hbl-1, her-1, hil-2, hil-3, hil-7, his-24, hlh-27, hlh-3, hmg-1.1, hmg-1.2, hmg-11, htz-1, hum-2, iars-2, icp-1, ife-1, ift-139, ift-20, ift-74,
ift-81, ifta-1, ifta-2, ins-11, ins-3, ins-37, jbts-14, K01F9.2, K04F10.2, K07C11.10, K07F5.17, K08E7.6, K11G9.5, knl-2, kola-3, lat-1, lgc-20, lgl-1, lin-17, lipl-7, lmn-1, M01D1.12, M01H9.5, M199.2, madf-5,
magu-2, mapk-15, math-34, mau-8, mbk-2, mec-12, mec-6, mel-11, mkk-4, mks-1, mks-3, mks-6, mksr-2, nape-2, nhr-183, nlg-1, nphp-1, nphp-4, npr-29, nssp-20, nssp-88, nud-1, ocr-4, oma-1, osm-1,
osm-12, osm-5, osm-6, osta-1, pac-1, pcrg-1, plr-1, pqn-65, ptrn-1, R01H2.8, R05G6.5, R07E5.17, R11G1.2, rab-10, rab-28, ral-1, rege-1, rol-6, rpi-2, rsa-1, rsa-2, rsp-2, skr-19, sma-4, smrn-1,
sox-3, str-109, str-81, swsn-9, syd-9, sym-3, sysm-1, T01B10.5, T02C1.2, T02G5.3, T04D3.5, T05B11.7, T05B4.13, T08G11.3, T09B4.5, T19D12.6, T23C6.4, T24B8.3, T28B8.1, talp-3, tbb-4, tbca-1, tbcb-1, tcl-2, tctn-1,
tmem-107, tmem-17, tmem-189, tmem-218, tmem-231, tpxl-1, trh-1, ttc-37, ttm-5, tyr-1, ubc-17, ugt-50, unc-129, unc-75, unc-83, unc-84, vab-3, wdr-60, wrk-1, wrm-1, xbx-1, xbx-4, Y102A11A.9, Y17D7B.10, Y17D7C.6,
Y17G9B.11, Y17G9B.8, Y22D7AL.4, Y27F2A.8, Y44E3A.1, Y45G5AM.7, Y47D7A.15, Y49A10A.2, Y50E8A.5, Y54E2A.10, Y54F10BM.9, Y62E10A.6, Y75B8A.18, ZC21.10, zchc-1A, zif-1, ZK177.11, ZK287.1, ZK643.6, ZK682.7, ZK792.4, ZK930.6, ZK973.11

Structure: ABalapppapa
embryonic cell
Identifier: WBbt:0006339
Parent terms: is a embryonic cell
